Phenotype: dorsal fin
Species: Danio rerio
Database: ZFIN single-gene phenotypes, by affected structure or process
Description: Median fin that is located on the dorsal surface of the fish.
Identifier: ZFA:0001173
Parent terms: is a median fin
Child terms with annotated genes: dorsal fin skeleton (5)
Aspect: zebrafish anatomy

Genes whose perturbation gives this phenotype (30):
- hhip (hedgehog interacting protein): (has extra parts of type lepidotrichium) hhip<tc256d/tc256d> ZDB-PUB-970210-21
- sub: (absent) sub<tq289a/tq289a> ZDB-PUB-970108-4; (hypoplastic) sub<tq289a/tq289a> ZDB-PUB-970210-21; (decreased size) sub<tq289a/tq289a> ZDB-PUB-970210-21
- sh3pxd2b (SH3 and PX domains 2B): (anterior-most region opaque) sh3pxd2b<zf3422/zf3422> (AB) ZDB-PUB-201126-3
- kcnk5b (potassium two pore domain channel subfamily K member 5b): (increased length) kcnk5b<ty86d/+> ZDB-PUB-970210-21
- frem1a (Fras1 related extracellular matrix 1a): (has fewer parts of type lepidotrichium) frem1a<tg308b/tg308b> ZDB-PUB-970210-21; (has fewer parts of type lepidotrichium) frem1a<tc228/tc228> ZDB-PUB-970210-21; (has fewer parts of type lepidotrichium) frem1a<tm235b/tm235b> ZDB-PUB-970210-21; 8 more
- ahr2 (aryl hydrocarbon receptor 2): (morphology) ahr2<osu1/osu1> (SPF 5-D) ZDB-PUB-180302-7
- unm_dhi862: (increased length) unm_dhi862<dhi862Tg/+> ZDB-PUB-991102-1
- itga3b (integrin subunit alpha 3b): (has fewer parts of type lepidotrichium) itga3b<tj2b/tj2b> ZDB-PUB-970210-21
- fras1 (Fraser extracellular matrix complex subunit 1): (has fewer parts of type lepidotrichium) fras1<tj16/tj16> ZDB-PUB-970210-21; (has fewer parts of type lepidotrichium) fras1<tm95b/tm95b> ZDB-PUB-970210-21; (has fewer parts of type lepidotrichium) fras1<te262d/te262d> ZDB-PUB-970210-21; 1 more
- rspo2 (R-spondin 2): (absent) rspo2<js201/js201> ZDB-PUB-141203-53
- unm_t31252: (decreased size) unm_t31252<t31252> (TU) ZDB-PUB-060606-1
- tut: (decreased size) tut<tg30/tg30> ZDB-PUB-970210-21
- lama5 (laminin subunit alpha 5): (has fewer parts of type lepidotrichium) lama5<tm55/tm55> ZDB-PUB-970210-21; (has fewer parts of type lepidotrichium) lama5<tk219a/tk219a> ZDB-PUB-970210-21; (has fewer parts of type lepidotrichium) lama5<tc17/tc17> ZDB-PUB-970210-21
- frem2a (FRAS1 related extracellular matrix 2a): (has fewer parts of type lepidotrichium) frem2a<ta90/ta90> ZDB-PUB-970210-21
- aqp3a (aquaporin 3a): (decreased size) aqp3a<tVE1/tVE1> ZDB-PUB-170517-10; (decreased size) aqp3a<tXGU1/tXGU1> ZDB-PUB-170517-10; (decreased size) aqp3a<tWGU2/tWGU2> ZDB-PUB-170517-10; 1 more
- hmcn1 (hemicentin 1): (has fewer parts of type lepidotrichium) hmcn1<tr3/tr3> ZDB-PUB-970210-21; (has fewer parts of type lepidotrichium) hmcn1<tj258a/tj258a> ZDB-PUB-970210-21; (has fewer parts of type lepidotrichium) hmcn1<ta84/ta84> ZDB-PUB-970210-21; 20 more
- eomesa (eomesodermin homolog a): (absent) eomesa<fh105/fh105> (AB) ZDB-PUB-111207-4; (absence of anatomical entity) eomesa<fh105/fh105> ZDB-PUB-230303-40
- vav2 (vav guanine nucleotide exchange factor 2): (decreased size) vav2<ty127/+> ZDB-PUB-970108-4; (decreased size) vav2<ty127/+> ZDB-PUB-970210-21; (hypoplastic) vav2<ty127/+> ZDB-PUB-970210-21; 1 more
- ltk (leukocyte receptor tyrosine kinase): (iridophore increased amount) ltk<dtwc3/dtwc3> ZDB-PUB-160124-11; (iridophore increased amount) ltk<dtwc3/+> ZDB-PUB-160124-11
- unm_t30602: (decreased size) unm_t30602<t30602> (TU) ZDB-PUB-060606-1
- edar (ectodysplasin A receptor): (absent) edar<te370f/te370f> ZDB-PUB-970210-21
- lef1 (lymphoid enhancer binding factor 1): (decreased length) lef1<u767/u767> ZDB-PUB-111007-2
- hes6 (hes family bHLH transcription factor 6): (mislocalised anteriorly) hes6<zm00012575Tg/zm00012575Tg> (AB) ZDB-PUB-100726-3
- fzd2 (frizzled class receptor 2): (decreased size) WT + MO2-fzd2 + MO3-fzd2 ZDB-PUB-010807-16
- yap1 (Yes1 associated transcriptional regulator): (melanocyte decreased amount) yap1<sa25458/sa25458> ZDB-PUB-190615-12
- bmp1a (bone morphogenetic protein 1a): (lepidotrichium decreased size) bmp1a<th42/th42> ZDB-PUB-970210-21; (lepidotrichium decreased size) bmp1a<tp207/tp207> ZDB-PUB-970210-21; (lepidotrichium decreased size) bmp1a<ty69/ty69> ZDB-PUB-970210-21; 4 more
- mcu (mitochondrial calcium uniporter): (subcutaneous fat increased amount) mcu<tpl124/tpl124> ZDB-PUB-190328-5
- lof: (increased amount) lof<dt2/+> ZDB-PUB-210918-31; (increased length) lof<dt2/+> ZDB-PUB-970210-21
- duox (dual oxidase): (broken) duox<sa9892/sa9892> ZDB-PUB-190201-2; (broken) duox<sa13017/+>; duox<sa9892/+> ZDB-PUB-190201-2; (broken) duox<sa13017/sa13017> ZDB-PUB-190201-2
- unm_t30457: (decreased size) unm_t30457<t30457> (TU) ZDB-PUB-060606-1

Further genes annotated to more specific terms (2):
col22a1 gdf5
